Transcription factor: CDC5L (cell division cycle 5 like)
Species: Homo sapiens
Database: ChEA3 tissue library, pancreas
Content: genes co-expressed with the factor in samples of this tissue

Co-expressed genes (300):
SMU1, SCAND3, SRBD1, VPS50, ZZZ3, NBAS, LIN7C, FAM114A2, KRTAP10-8, HBS1L, BLTP3A, TTI2, GNAI3, RNGTT, NEK4, RP11-52B19.8, SLC39A9, EIF4A2, FBXL4, EXOC8, ZYG11B, MIB1, SEC23B, ZNF252P, H4C16,
PTEN, LNPK, DYRK1A, MATR3, SLC30A9, SETX, NDUFB1, CYP51A1, ELOA3DP, PAFAH1B2, EPB41L5, CAND1, RP5-862K6.4, MAS1LP1, TMEM107, STARD7, ANKRD13C, SDE2, FAM166AP10, DMXL1, RLIM, ZBTB41, TAAR4P, WDR7, KRTAP10-5,
ZBED6, TOMM70, FNIP1, UBR1, AC010141.1, H4C2, ATF2, KRTAP10-9, EIF2AK3, PARG, DDX6, SLC33A1, CLASP2, ATL3, MICA, OR5I1, ELK1P1, DNAJC3, RANBP6, TRAPPC8, REXO1L8P, SKIC3, SMARCA5, FCGR2A, WDR47,
SRP54, ZBTB11, ATP6V1A, ZFYVE9, KLHL11, FLYWCH1P1, ADAM6, ZHX1, RGPD8, HDGFL1, ZNF484, ARHGAP12, GDI2, FAM8A2P, ELP3, ADCY9, UBE3A, ASB10, SLC35A5, NECAP1, RP11-536C10.14, ZNF28, APPL1, OR4S1, CSHL1,
CARNMT1, OR8B8, STAM2, ACOX1, HECTD1, FAM20B, EIF4B, ZNF329, UBQLN4P2, MCM9, RP11-74K11.1, H2BC5, OR4X1, ZNF844, CACUL1, MIER3, CEBPZ, OSBPL10, PTCH2, FAM197Y1P, TAF1D, ZNF805, SLC1A4, CTC1, RP11-81M19.1,
ECPAS, SPTY2D1, MAGT1, OR9G4, ASCC3, TRIM37, KLHL8, OR4C48P, MAPK9, SSR3, POMK, FOCAD, CADPS2, PGM3, TBC1D23, UBR2, ZNF543, RP11-419C19.1, SAMD13, EFL1, ICE2, ZNF468, H4C5, TRAPPC11, ZNF525,
APPBP2, AC007322.3, NAPG, ARFGEF2, PLLP, KATNAL1, CHM, SACK1A, TOR1AIP2, CPSF2, CHUK, SRPRB, ARMCX5, IBTK, AFTPH, GSG1L, COPB1, USO1, NUP133, TUBGCP5, AZIN1, MTREX, ACTR8, LARP1B, TSPY1,
CSKMT, ANKEF1, USP37, RANBP2, ST8SIA1, RP11-285M22.2, VPREB1, RP11-19P22.7, SNHG33, LNX2, STAG1, ASB4, EXOC6, ZNF638, RBM15, UBE2W, RNF14, RMND5A, PALS2, RAB33B, NPAP1P6, H1-2, TRPM7, AC114783.1, UQCRB,
OR4M1, ARB2A, PIGN, MAS1LP2, ARAFP2, PIKFYVE, ELOA, NUGGC, URI1, VIRMA, NAA30, FBXL5, ULK4, FAM197Y4, SHLD2, PPIP5K2, SLC25A51, PRKAR1A, SLF2, CEP120, ATF6, SNX13, RP11-15B24.3, FBXL3, DUX4L33,
PCDHAC2, PPM1K, ZFR, TSPY25P, NDUFS1, CDKAL1, HEATR5B, H1-4, PLCL2, BCAR1P1, GLRX5, DCTN4, MSANTD4, LARS1, RP11-419L9.1, ZNF181, KRTAP9-2, HRNR, UBE3C, AC006335.6, OR1S2, EXOC2, EAF1, PPP4R2, TSPY20P,
OR4K3, KCNB2, CACNA1B, EIF4E, SUCO, GPBP1, FEM1A, MAPRE1, HIPK3, VENTXP5, MAP3K4, TMEM232, PIGA, VTI1A, ZNF148, GPD2, ACAP2, KAT14, SNX14, DENND4C, C1QL1P1, SAR1A, STXBP5, MGA, PTPN4,
FAM231A, FYTTD1, GNL3, AC010141.6, AL109923.1, TMEM167A, PRAMEF30P, RPL7L1, EDEM3, H4C4, OR13C7, RAB3GAP1, RPS6KC1, PRR30, LMBRD2, RP11-554D14.1, POM121L12, TXLNA, RP5-1128N12.2, ZNF354B, H2BC18, OR2T6, MTMR6, DMRTB1, TSPY2
